# GO0046621 negative regulation of organ growth

Organism: Mus musculus
Source: miEAA, miRWalk GO mature

microRNAs (19):
- mmu-miR-124-3p
- mmu-miR-141-3p
- mmu-miR-15a-5p
- mmu-miR-16-5p
- mmu-miR-17-5p
- mmu-miR-18a-5p
- mmu-miR-19b-3p
- mmu-miR-205-5p
- mmu-miR-20a-5p
- mmu-miR-210-3p
- mmu-miR-214-3p
- mmu-miR-216a-5p
- mmu-miR-217-5p
- mmu-miR-21a-5p
- mmu-miR-297a-5p
- mmu-miR-301b-3p
- mmu-miR-34b-5p
- mmu-miR-362-5p
- mmu-miR-486a-5p
